# carbohydrate biosynthetic process

Organism: Danio rerio
Source: Gene Ontology annotations
Aspect: biological process
Evidence codes: IEA electronic annotation

The chemical reactions and pathways resulting in the formation of carbohydrates, any of a group of organic compounds based of the general formula Cx(H2O)y.

Genes annotated directly: involved in, IEA (11):
- chst10 (carbohydrate sulfotransferase 10)
- chst11 (carbohydrate sulfotransferase 11)
- chst12a (carbohydrate sulfotransferase 12a)
- chst12b.3 (carbohydrate sulfotransferase 12b, tandem duplicate 3)
- chst12b.4 (carbohydrate sulfotransferase 12b, tandem duplicate 4)
- chst12b.5 (carbohydrate sulfotransferase 12b, tandem duplicate 5)
- chst12b.6 (carbohydrate sulfotransferase 12b, tandem duplicate 6)
- chst13 (carbohydrate (chondroitin 4) sulfotransferase 13)
- chst14 (carbohydrate sulfotransferase 14)
- chst8 (carbohydrate sulfotransferase 8)
- si:ch211-269c21.2 (si:ch211-269c21.2)

Further genes annotated to more specific terms (29):
agla, aglb, epm2a, foxo1a, g6pc1a.1, g6pc1a.2, g6pc1b, g6pc3, gbe1a, gbe1b, gpia, gpib, gyg2, gys2, has3, insra, pcxa, pcxb, pgp, ppp1r3ca, ppp1r3cb, rgn, si:ch73-91k6.2, sord, st6galnac1.1,
tpi1a, tpi1b, ugp2a, ugp2b

Identifier: GO:0016051
Synonyms: anabolic carbohydrate metabolic process; anabolic carbohydrate metabolism; carbohydrate anabolism; carbohydrate biosynthesis; carbohydrate formation; carbohydrate synthesis
Parent terms: is a carbohydrate metabolic process; is a biosynthetic process
Child terms with annotated genes: polysaccharide biosynthetic process (12); oligosaccharide biosynthetic process (2); alditol biosynthetic process (1); monosaccharide biosynthetic process (14)
